Organism: Homo sapiens
Source: Enrichr library DisGeNET
Set type: genes associated with a disease
Resource: https://www.disgenet.org

Genes (43):
KLK4 CLDN16 CNNM4 COL17A1 ORAI1 GPR68 LAMB3 FAM20C LTBP3 ENAM HPX SLC24A4 ITGB6 AMELX KCNJ1 SMARCD2 TP63 ODAPH FAM20A STIM1 PEX1 CRX ITGB4 CLDN19 ROGDI
SLC13A5 AMTN ACP4 ARHGAP6 SACK1H TMEM165 DLX3 TUFT1 AMBN MMP20 WDR72 AMELY PEX6 PEX26 LAMA3 RPGR MMP25 LAMC2

Gene list: Amelogenesis Imperfecta
